Organism: Bos taurus
Source: Gene Ontology annotations
Aspect: biological process
Evidence codes: IDA direct assay

Genes annotated directly (1):
- IGF1 (insulin like growth factor 1): involved in, IDA (happens during lactation) PMID:12487451

GO term: response to magnetism
Any process that results in a change in state or activity of a cell or an organism (in terms of movement, secretion, enzyme production, gene expression, etc.) as a result of a magnetic stimulus.
Identifier: GO:0071000
Synonyms: response to magnetic stimulus
Parent terms: is a response to abiotic stimulus
